Transcription factor: TERB1 (telomere repeat binding bouquet formation protein 1)
Species: Homo sapiens
Database: ChEA3 tissue library, all tissues
Content: genes co-expressed with the factor in samples of this tissue

Co-expressed genes (300):
RPL23P2, PRR23C, C8orf34, C5AR2, RP11-32B5.1, PRR19, RP11-307A17.2, CA5A, RP11-286N22.8, RP11-260N14.1, ACER1, ATP5MGL, ZBTB8B, ZNF383, ZBTB8A, TSLIG3C, TCF23, ZNF793, AKR1B10P2, ZNF716, SWSAP1, HINFP, NPFFR1, MR1, SAG,
AC010886.2, FAM221A, TFAP4, AC000367.1, LRRC57, BCAS4, XKR9, RP5-1000K24.2, CATSPERG, TVP23B, ZNF556, CTD-2521M24.4, DIS3L, SLC9A4, MOGAT3, AP4S1, C15orf40, CFAP97D1, SLC35E3, RBMY2FP, OPA3, MTND5P11, CHRNB4, RP3-499B10.3, CCDC13,
ZNF264, RPS6KA5, USHBP1, DAPK2, ZNF713, AC074019.2, TSPAN10, KLHL33, MORN3, MGC2752, EBPL, CMB9-22P13.1, FOXL2NB, SYTL1, SLC25A16, FBXL18, GNRHR2, C2orf81, RPP14, ZBTB25, ZNF347, PKD1L2, C4orf36, ZNF70, OLA1P3,
AC156455.2, MIXL1, TCEANC2, SLC19A3, MCF2L2, IZUMO2, TMEM192, CCDC27, GPR82, HCAR1, ATP1A4, YWHAQP5, AMER1, DHODH, ZNF527, TMEM105, DISP2, MPV17L, ZNF850, NUGGC, P2RX5-TAX1BP3, RP11-229P13.2, RP11-586D19.1, GATD1, FAAP24,
GEMIN6, TRIM73, HERC2P8, HERC2P5, C2orf92, OR7D2, TMEM213, GTF2IRD2, KCNG4, RP11-566K19.12, FAM227A, MTFMT, ZNF506, FAM47E, PDE4C, RP11-2I17.1, TMEM266, METTL2B, OPRD1, PDE6A, RNF115, AC016712.1, ZC3H8, ZNF26, MANSC1,
PEX26, RP11-15G8.1, RP11-153I24.5, MPLKIP, WTIP, SH2D3A, GABPB2, ZNF969P, ZNF829, FUT2, TBXA2R, CACNA1D, ZNF101, ZDHHC24, STRC, FAM177A1, EIF3EP2, CEACAM8, PRSS40A, ZNF8, ZNF891, PMCHL1, CHST12, RP11-77H9.1, UBXN2A,
RP11-347C12.3, OR7A17, CRYBB2P1, RP11-1348G14.1, MTG2, ZGRF1, GDF6, SCAND2P, AL354828.2, CEACAM22P, AC010287.1, LRRC37A9P, PCDHB1, TRIM72, SLC16A10, GTF2IP7, RP11-1016B18.1, ZNF674, TAF8, ZNF665, MTND4P30, DOCK8-AS1, CTD-2651B20.5, ZNF554, PIF1,
NICN1, IHO1, CNR2, TLCD2, AC110926.4, ZNF99, RP11-111M22.2, CDKL5, RP11-362F19.2, CCDC122, BNIP3P28, RP11-12A20.7, ZNF382, FCF1, AFMID, FRMPD1, AP006285.1, AP006285.2, RP11-153M7.3, RASGRP3, CYP27C1, SPRYD4, ZNF785, ZKSCAN3, LRRC36,
KCTD19, C9orf85, PRKG1, ZNF774, SPIRE2, CRPPA, HELB, STMND1, SMIM31, ZNF445, HNRNPA1P54, RP11-169L17.3, BCL2L14, CFAP74, RNFT2, RSRC1, DCAF10, CRX, FBXO27, C12orf43, LDHAL6CP, RILPL1, ZNF726, CYP3A43, ZNF587,
RDH13, AP1M1, ZIK1P1, PTGES3L, CHAF1B, LRMDA, POLR3K, SLC9A7, RP13-198D9.4, LYRM4, METTL21A, CYB5R5, CEP76, OLA1P2, ARHGAP42P5, BCL2L15, RP1-34L19.1, KB-1980E6.2, AC073065.3, ZNF431, CTC-281F24.3, RAD51D, CYSLTR1, SPIB, SLC19A4P,
CCNB3P1, E2F3P2, NMNAT1, ABCB9, RP11-339B9.1, INO80C, ZNF788P, AC009967.3, ACBD7, CABP4, SSX5, USP8, RP5-859M6.1, HTN1, MTCYBP16, RP11-44D5.1, ARHGAP28, NIBAN3, XPNPEP3, RP11-231P20.2, SLC36A2, ZNF273, CDKAL1, SHISA9, PCDHA9,
ANKS4B, VENTXP4, GLB1L3, RP3-340B19.2, FBXO48, PCDHGA8, AGMAT, MAPKAPK5, ATP6AP1L, AC111200.2, MYCBPAP, PRSS27, ASB18, PGBD4, CEP43, BTBD7P1, ABHD18, RP11-208P4.1, HAP1, DLEU1, PCDHA4, HRH4, KCNJ5, RP11-74M13.4, SLC27A5
